# intracellular triglyceride homeostasis

Organism: Bos taurus
Source: Gene Ontology annotations
Aspect: biological process
Evidence codes: IEA electronic annotation; ISS sequence or structural similarity

A homeostatic process involved in the maintenance of a steady state level of triglyceride within a cell.

Genes annotated directly (5):
- FITM2 (fat storage inducing transmembrane protein 2): involved in, ISS; IEA
- XBP1 (X-box binding protein 1): involved in, ISS
- DGAT2 (diacylglycerol O-acyltransferase 2): involved in, ISS
- PNPLA2 (patatin like phospholipase domain containing 2): involved in, IEA; ISS
- FUNDC2 (FUN14 domain containing 2): involved in, ISS

Genes annotated directly: involved in, IEA (4):
- SIRT1 (sirtuin 1)
- LDAH (lipid droplet associated hydrolase)
- C1QTNF3 (C1q and TNF related 3)
- NR1H4 (nuclear receptor subfamily 1 group H member 4)

Identifier: GO:0035356
Synonyms: cellular triglyceride homeostasis
Parent terms: is a intracellular chemical homeostasis; is a triglyceride homeostasis
